thyroid dyshormonogenesis 2A
Xenopus tropicalis, Alliance of Genome Resources disease annotations

A familial thyroid dyshormonogenesis that has material basis in homozygous or compound heterozygous mutation in TPO on chromosome 2p25.3.

Identifier: DOID:0112186
Synonyms: congenital hypothyroidism due to dyshormonogenesis 2A; deficiency of iodide peroxidase; genetic defect in thyroid hormonogenesis 2A; iodide peroxidase deficiency; TDH2A; thyroid peroxidase deficiency
Parent terms: is a autosomal recessive disease; is a familial thyroid dyshormonogenesis
Evidence codes: IEA electronic annotation

Associated genes (1):
- tpo (thyroid peroxidase): implicated via orthology, IEA based on TPO (Hsa)
